mitral valve morphogenesis
Homo sapiens, Gene Ontology annotations

The process in which the structure of the mitral valve is generated and organized.

Identifier: GO:0003183
Parent terms: is a atrioventricular valve morphogenesis; part of mitral valve development
Child terms with annotated genes: mitral valve formation (3)
Aspect: biological process
Evidence codes: IEA electronic annotation; IMP mutant phenotype; ISS sequence or structural similarity

Genes annotated directly (6):
- ACVR1 (activin A receptor type 1): involved in, IMP PMID:19506109
- ADAMTS19 (ADAM metallopeptidase with thrombospondin type 1 motif 19): involved in, IMP PMID:31844321
- AXIN2 (axin 2): involved in, ISS
- BMPR2 (bone morphogenetic protein receptor type 2): involved in, ISS
- DCHS1 (dachsous cadherin-related 1): involved in, IEA
- TWIST1 (twist family bHLH transcription factor 1): involved in, IEA

Genes annotated directly: involved in, ISS; IEA (4):
- BMPR1A (bone morphogenetic protein receptor type 1A)
- SMAD6 (SMAD family member 6)
- EFNA1 (ephrin A1)
- SOX4 (SRY-box transcription factor 4)

Further genes annotated to more specific terms (2):
NOTCH1, ZFPM1
